GO term: Cul4-RING E3 ubiquitin ligase complex
Species: Xenopus tropicalis
Database: Gene Ontology annotations
Description: A ubiquitin ligase complex in which a cullin from the Cul4 family and a RING domain protein form the catalytic core; substrate specificity is conferred by an adaptor protein.
Identifier: GO:0080008
Parent terms: is a cullin-RING ubiquitin ligase complex
Child terms with annotated genes: Cul4A-RING E3 ubiquitin ligase complex (9); Cul4B-RING E3 ubiquitin ligase complex (2)
Aspect: cellular component
Evidence codes: IBA biological aspect of ancestor; IEA electronic annotation; ISS sequence or structural similarity

Genes annotated directly (7):
- dcaf10 (DDB1 and CUL4 associated factor 10): part of, ISS; IBA
- dcaf8 (DDB1 and CUL4 associated factor 8): part of, IEA
- fbxw5 (F-box and WD repeat domain containing 5): part of, IEA
- dcaf13 (DDB1 and CUL4 associated factor 13): part of, ISS; IEA
- dcaf12 (DDB1 and CUL4 associated factor 12): part of, ISS; IBA
- ddb2 (damage-specific DNA binding protein 2): part of, IEA
- dda1 (DET1 and DDB1 associated 1): part of, ISS

Genes annotated directly: part of, IBA (11):
ambra1 dcaf1 dcaf11 dcaf15 dcaf17 dcaf4 dcaf5 dcaf6 LOC100496167 LOC101730219 wdtc1

Further genes annotated to more specific terms (8):
- cul4b (cullin 4B)
- crbn (cereblon)
- trpc4ap (transient receptor potential cation channel, subfamily C, member 4 associated protein)
- cul4a (cullin 4A)
- rbx1 (ring-box 1, E3 ubiquitin protein ligase)
- ercc8 (excision repair cross-complementation group 8)
- dtl (denticleless E3 ubiquitin protein ligase homolog)
- arih1 (ariadne RBR E3 ubiquitin protein ligase 1)
